Organism: Rattus norvegicus
Source: Gene Ontology annotations
Aspect: biological process
Evidence codes: IBA biological aspect of ancestor; ISO sequence orthology; ISS sequence or structural similarity

Genes annotated directly (1):
- Chst15 (carbohydrate sulfotransferase 15): involved in, ISS; IBA; ISO

Further genes annotated to more specific terms (51):
- Gpt2 (glutamic--pyruvic transaminase 2)
- Tpi1 (triosephosphate isomerase 1)
- LOC108352348
- Pfkfb1 (6-phosphofructo-2-kinase/fructose-2,6-biphosphatase 1)
- Gpi (glucose-6-phosphate isomerase)
- Gpd2 (glycerol-3-phosphate dehydrogenase 2)
- Eno2 (enolase 2)
- Gapdhl2 (glyceraldehyde-3-phosphate dehydrogenase like 2)
- Slc25a11 (solute carrier family 25 member 11)
- Pgam1 (phosphoglycerate mutase 1)
- Sord (sorbitol dehydrogenase)
- AABR07071101.1
- Rbp4 (retinol binding protein 4)
- Crtc2 (CREB regulated transcription coactivator 2)
- Fbp2 (fructose-bisphosphatase 2)
- Pck2 (phosphoenolpyruvate carboxykinase 2 (mitochondrial))
- LOC134483923 (glyceraldehyde-3-phosphate dehydrogenase-like)
- Aldob (aldolase, fructose-bisphosphate B)
- Pc (pyruvate carboxylase)
- Eno1 (enolase 1)
- G6pc1 (glucose-6-phosphatase catalytic subunit 1)
- ENSRNOG00000066746
- Got1 (glutamic-oxaloacetic transaminase 1)
- Pfkfb3 (6-phosphofructo-2-kinase/fructose-2,6-biphosphatase 3)
- Pfkfb4 (6-phosphofructo-2-kinase/fructose-2,6-biphosphatase 4)
- Slc39a14 (solute carrier family 39 member 14)
- Gpd1 (glycerol-3-phosphate dehydrogenase 1)
- G6pc3 (glucose 6 phosphatase catalytic subunit 3)
- Gapdh (glyceraldehyde-3-phosphate dehydrogenase)
- Ppargc1a (PPARG coactivator 1 alpha)
- LOC134480898 (glyceraldehyde-3-phosphate dehydrogenase-like)
- Cry1 (cryptochrome circadian regulator 1)
- Akr1b1 (aldo-keto reductase family 1 member B1)
- Pfkfb2 (6-phosphofructo-2-kinase/fructose-2,6-biphosphatase 2)
- Atf4 (activating transcription factor 4)
- Fbp1 (fructose-bisphosphatase 1)
- Sds (serine dehydratase)
- Atf3 (activating transcription factor 3)
- Per2 (period circadian regulator 2)
- Tpi1l2 (triosephosphate isomerase 1 like 2)
- AC110981.1
- Mdh2 (malate dehydrogenase 2)
- Pgk1 (phosphoglycerate kinase 1)
- Pck1 (phosphoenolpyruvate carboxykinase 1)
- Pgk2 (phosphoglycerate kinase 2)
- Slc25a13 (solute carrier family 25 member 13)
- Slc37a4 (solute carrier family 37 member 4)
- Aldoc (aldolase, fructose-bisphosphate C)
- Pgam2 (phosphoglycerate mutase 2)
- Mir100hgl (Mir100 Mirlet7a-2 Mir125b-1 cluster host gene like)
- LOC246267 (resection-induced TPI (rs11))

GO term: hexose biosynthetic process
The chemical reactions and pathways resulting in the formation of hexose, any monosaccharide with a chain of six carbon atoms in the molecule.
Identifier: GO:0019319
Synonyms: hexose anabolism; hexose biosynthesis; hexose formation; hexose synthesis
Parent terms: is a hexose metabolic process; is a monosaccharide biosynthetic process
Child terms with annotated genes: gluconeogenesis (49); fructose biosynthetic process (2)
